# childhood acute myeloid leukemia

Organism: Rattus norvegicus
Source: Rat Genome Database disease ontology annotations
Evidence codes: ISO sequence orthology

A childhood acute myeloid leukemia that is characterized by the rapid growth of abnormal white blood cells that accumulate in the bone marrow and interfere with the production of normal blood cells.

Genes annotated directly (1):
- Ier2 (immediate early response 2): ISO PMID:34702297

Identifier: DOID:0070323
Synonyms: childhood acute myeloid leukaemia; paediatric acute myeloid leukaemia; pediatric acute myeloid leukemia
Parent terms: is a childhood leukemia; is a acute myeloid leukemia
